GO0046972 histone acetyltransferase activity h4 k16 specific
Homo sapiens, miEAA, miRWalk GO mature

microRNAs (29):
- hsa-let-7b-5p
- hsa-miR-106b-5p
- hsa-miR-124-3p
- hsa-miR-125a-5p
- hsa-miR-1296-5p
- hsa-miR-130b-3p
- hsa-miR-148a-3p
- hsa-miR-149-5p
- hsa-miR-16-5p
- hsa-miR-17-5p
- hsa-miR-183-5p
- hsa-miR-193b-3p
- hsa-miR-197-3p
- hsa-miR-21-5p
- hsa-miR-222-3p
- hsa-miR-23a-3p
- hsa-miR-23b-3p
- hsa-miR-26a-5p
- hsa-miR-26b-5p
- hsa-miR-30c-5p
- hsa-miR-320a-3p
- hsa-miR-324-3p
- hsa-miR-34a-5p
- hsa-miR-484
- hsa-miR-615-3p
- hsa-miR-671-5p
- hsa-miR-877-3p
- hsa-miR-92a-3p
- hsa-miR-93-3p
